Organism: Caenorhabditis elegans
Source: WormBase anatomy annotations

Genes expressed here (36):
- zyx-1 (Zyxin): enriched, WBPaper00061340; WBPaper00061651; WBPaper00065841; 1 more
- oig-5 (Ig-like domain-containing protein): enriched, WBPaper00061340; WBPaper00061651; WBPaper00065841; 1 more
- madd-4 (Protein madd-4): enriched, WBPaper00061340; WBPaper00061651; WBPaper00065841; 1 more
- ceh-48 (One cut domain family member): WBPaper00060123 | enriched, WBPaper00061340
- C13A2.12 (Trichohyalin): enriched, WBPaper00061340; WBPaper00061651; WBPaper00065841; 1 more
- lin-41 (Protein lin-41): WBPaper00061922
- acr-2 (Acetylcholine receptor subunit beta-type acr-2): WBPaper00060815 | enriched, WBPaper00061340; WBPaper00061651; WBPaper00065841
- unc-129 (BMP-like protein unc-129): WBPaper00003139; WBPaper00041192; WBPaper00051453 | enriched, WBPaper00061651; WBPaper00065841; WBPaper00066550
- cutl-19 (Cuticlin-like protein 19): enriched, WBPaper00061340; WBPaper00061651; WBPaper00065841; 1 more
- crim-1 (Cysteine-rich motor neuron 1 protein;Cysteine-rich motor neuron 1 protein-like): WBPaper00031016
- ace-2 (Carboxylic ester hydrolase): WBPaper00049020
- ptl-1 (Microtubule-associated protein): WBPaper00032203
- unc-53 (Adapter protein unc-53;Calponin-homology (CH) domain-containing protein): WBPaper00005353 | enriched, WBPaper00061651
- ceh-44 (Homeobox protein cut-like ceh-44): WBPaper00060123 | enriched, WBPaper00061340
- cho-1 (High-affinity choline transporter 1): WBPaper00049020 | enriched, WBPaper00061651; WBPaper00065841
- F08G5.3 (BMERB domain-containing protein;Mnd1 domain-containing protein): enriched, WBPaper00061340; WBPaper00061651; WBPaper00065841; 1 more
- Y54E2A.10 (uncharacterized protein): enriched, WBPaper00061340; WBPaper00061651; WBPaper00065841; 1 more
- gbb-2 (Gamma-aminobutyric acid type B receptor subunit 2): enriched, WBPaper00061340; WBPaper00061651; WBPaper00065841; 1 more
- lin-39 (Homeobox protein lin-39): WBPaper00059042; WBPaper00060123; WBPaper00062521 | enriched, WBPaper00061340; WBPaper00061651; WBPaper00065841; 1 more
- K07C11.7 (Calcineurin-like phosphoesterase domain-containing protein;UPF0046 protein K07C11.7): enriched, WBPaper00061340; WBPaper00061651; WBPaper00065841; 1 more
- unc-17 (Vesicular acetylcholine transporter unc-17): WBPaper00049020 | enriched, WBPaper00061340; WBPaper00061651; WBPaper00065841
- unc-4 (Homeobox protein unc-4): WBPaper00060123 | enriched, WBPaper00061340; WBPaper00061651; WBPaper00065841
- F02A9.1 (uncharacterized protein): enriched, WBPaper00061340; WBPaper00061651; WBPaper00065841; 1 more
- exc-7 (RRM domain-containing protein): WBPaper00058767 | enriched, WBPaper00061340; WBPaper00061651; WBPaper00066550
- unc-62 (Homeobox protein unc-62): WBPaper00060123 | enriched, WBPaper00061340; WBPaper00061651; WBPaper00065841
- tsp-7 (Tetraspanin): enriched, WBPaper00061340; WBPaper00061651; WBPaper00065841; 1 more
- coq-8 (Atypical kinase coq-8, mitochondrial): WBPaper00027036
- cnd-1 (Neurogenic differentiation factor 1): WBPaper00059932 | enriched, WBPaper00061340
- cfi-1 (AT-rich interactive domain-containing protein cfi-1): WBPaper00051453 | enriched, WBPaper00066550
- ZK757.2 (uncharacterized protein): enriched, WBPaper00061340; WBPaper00061651; WBPaper00065841; 1 more
- unc-8 (Degenerin unc-8): WBPaper00060815 | enriched, WBPaper00061340; WBPaper00061651; WBPaper00065841
- hecw-1 (E3 ubiquitin-protein ligase hecw-1): enriched, WBPaper00061340; WBPaper00061651; WBPaper00065841; 1 more
- F29B9.12 (uncharacterized protein): enriched, WBPaper00061340; WBPaper00061651; WBPaper00065841; 1 more
- dbl-1 (Protein dbl-1): WBPaper00003401 | enriched, WBPaper00065841
- glb-22 (GLOBIN domain-containing protein;Globin domain-containing protein): enriched, WBPaper00061340; WBPaper00061651; WBPaper00065841; 1 more
- unc-3 (Transcription factor unc-3): WBPaper00059042 | enriched, WBPaper00061340; WBPaper00065841

Genes expressed here: WBPaper00060123 (16):
ceh-58, ceh-39, ceh-38, ceh-100, ceh-88, ceh-21, ceh-89, ceh-41, ceh-20, nsy-7, ceh-82, ceh-30, ceh-74, ceh-18, ceh-13, zfh-2

Genes expressed here: enriched, WBPaper00061340 (319):
aak-1, abhd-14, abts-3, abu-4, acr-12, acy-1, adr-1, aex-3, AH9.6, apd-3, apm-3, aqp-8, arrd-17, arrd-18, arrd-26, arrd-28, arrd-6, asp-4, atat-2, atf-2, atgp-1, B0491.6, bar-1, bkip-1, C03A3.1,
C03H5.6, C05E11.3, C09F5.3, C11H1.7, C13F10.1, C14A11.6, C14B4.2, C16E9.2, C17D12.5, C17E4.10, C17H12.10, C24H12.1, C27D6.3, C29H12.6, C31H5.5, C39D10.11, C54E10.6, C54G4.5, C56G2.4, cah-6, calf-1, calm-1, cccp-1, ccdc-149, cdh-4,
ces-1, cest-26, cest-3, cgef-1, cnnm-3, col-90, cpg-8, ctsa-1.1, cutl-15, cwn-1, cysl-1, dgn-1, dma-1, dmsr-4, eak-3, eak-6, EGAP4.1, egl-21, elt-1, F07A5.4, F08G12.5, F09G8.5, F10E7.9, F11C1.7, F11F1.1,
F11F1.8, F15D4.4, F15G9.1, F15G9.5, F15G9.6, F16B3.3, F16B4.7, F21A9.2, F21D5.9, F28E10.1, F32B5.7, F32D1.3, F32D8.15, F32D8.8, F33E2.10, F37D6.3, F38B2.4, F38B6.6, F38G1.3, F39B2.3, F41C3.7, F42A9.9, F43G6.4, F46C5.2, F52B10.3,
F53B1.3, F55C10.5, F56F10.2, F59B2.9, F59F5.5, far-2, fbxa-152, fbxa-167, fbxb-105, fbxb-42, fbxb-43, fbxc-48, feh-1, flp-18, frm-10, frm-3, frm-8, frpr-13, frpr-16, gar-3, glb-15, glr-5, gly-2, gpn-1, gtnt-48,
gtnt-49, H37A05.4, hil-7, hint-3, his-37, his-41, hlh-17, hlh-32, hot-1, hpo-36, hum-5, ida-1, iglr-3, ilys-4, ipla-7, jac-1, jip-1, jkk-1, K05G3.1, K07F5.12, K08C7.1, K08E7.6, K10B4.1, K10G9.2, kca-1,
kpc-1, lbp-1, lbp-3, lec-3, lgc-46, lgc-47, lim-9, lin-14, lon-2, lron-11, lron-5, lron-9, M03F4.6, M176.5, M195.2, M60.7, magu-3, max-1, mcp-1, mec-7, mihp-1, mnr-1, mps-2, msa-1, msh-5,
ncs-3, ndx-1, ngn-1, nhx-5, nlf-1, nlp-15, nlp-57, nmtn-1, npr-2, nrsn-1, nssp-70, nssp-84, oig-1, ora-1, oxy-5, pacs-1, parg-2, pes-7, pfn-1, pgal-1, pghm-1, phac-1, pitr-4, plst-1, plx-2,
pmp-3, ppk-2, prkl-1, ptp-3, ptrg-1, puf-7, pxn-1, R02F2.1, R04B3.2, R10E12.2, R12B2.8, R74.8, rab-37, rab-6.1, rbm-25, ric-19, ric-3, rimb-1, rpm-1, rpy-1, sad-1, sbt-1, sdn-1, sdz-10, seb-3,
slc-36.2, sng-1, snn-1, snt-4, sod-5, spe-47, spig-12, sqt-2, srlf-10, srlf-9, srm-6, srxa-1, ssq-1, stg-2, sto-2, strl-1, sulp-8, svop-1, syd-1, T01C1.4, T04B8.1, T04F8.9, T05F1.11, T07D10.1, T10B10.4,
T14B4.8, T23F2.3, T25F10.3, T28D9.1, tag-196, tbc-16, tbc-7, tmem-132, tppp-1, ttyh-1, uev-1, ugt-50, unc-10, unc-104, unc-14, unc-2, unc-24, unc-25, unc-37, unc-38, unc-40, unc-46, unc-5, unc-58, unc-6,
unc-69, unc-71, unc-75, unc-79, vab-7, vps-15, W01C8.5, W05H12.2, W08A12.3, W09G12.9, wrk-1, Y106G6G.4, Y116A8C.38, Y116A8C.469, Y116F11A.6, Y17D7C.6, Y25C1A.2, Y34D9A.8, Y38H6A.5, Y39B6A.7, Y43B11AL.1, Y45F3A.1, Y47D9A.5, Y49E10.16, Y51H4A.1,
Y54E10BL.3, Y55B1AR.2, Y57G11C.22, Y64G10A.7, Y66C5A.1, Y67A10A.3, Y73F8A.5, Y92H12BM.1, zag-1, ZC443.3, ZC449.4, ZC487.1, ZC581.10, ZC8.6, ZK1010.10, ZK287.1, ZK721.3, ZK792.7, ZK813.4

Genes expressed here: enriched, WBPaper00061340; WBPaper00065841 (34):
- acr-14 (AcetylCholine Receptor)
- acr-9 (AcetylCholine Receptor)
- agr-1 (Agrin)
- asp-9 (Peptidase A1 domain-containing protein)
- C26D10.6 (G protein)
- C44H4.6 (Protein kinase domain-containing protein)
- ccb-2 (SH3 domain-containing protein)
- cest-19 (Carboxylesterase type B domain-containing protein)
- cha-1 (Choline O-acetyltransferase)
- del-1 (Amiloride-sensitive sodium channel subunit alpha;Degenerin del-1)
- F02A9.7 (CX domain-containing protein)
- F08D12.12 (RING-type domain-containing protein)
- F11C1.10 (Photosystem reaction center subunit H)
- F11C1.4 (Lipid droplet-associated hydrolase)
- flp-11 (SPLDEEDFAPESPLQ-amide)
- gab-1 (Gamma-aminobutyric acid receptor subunit beta)
- gbb-1 (G-protein coupled receptors family 3 profile domain-containing protein;Gamma-aminobutyric acid type B receptor subunit 1)
- gtnt-3 (Glycosyltransferase family 92 protein)
- H43I07.4 (uncharacterized protein)
- hot-8 (Protein quiver)
- iglr-1 (Ig-like domain-containing protein)
- K01A11.1 (Spaetzle domain-containing protein)
- K09F6.13 (Nuclear receptor domain-containing protein)
- lgc-37 (Ligand-Gated ion Channel)
- mab-5 (Homeobox protein mab-5)
- mab-9 (T-box protein 12)
- mec-9 (Kunitz/Bovine pancreatic trypsin inhibitor domain protein)
- nssp-12 (Neuropeptide-Like Protein)
- sod-4 (Extracellular superoxide dismutase;Superoxide dismutase)
- twk-29 (Potassium channel domain-containing protein)
- twk-39 (Potassium channel domain-containing protein)
- Y53F4B.12 (Amino acid permease/ SLC12A domain-containing protein)
- ZK673.11 (Protein aurora borealis)
- ztf-26 (C2H2-type domain-containing protein)

Genes expressed here: enriched, WBPaper00061340; WBPaper00061651 (41):
ncs-2, ric-4, lntl-1, unc-1, unc-9, mbl-1, gpc-2, unc-41, F32B4.5, nssp-60, tent-5, tba-1, unc-115, jnk-1, T10B5.4, pfk-1.1, ben-1, cdka-1, rab-3, Y97E10C.1, unc-13, F45E1.1, clip-1, Y55B1BR.6, ttbk-7,
unc-80, W02C12.2, gdi-1, H11E01.3, C50D2.6, sax-7, tpan-1, gcy-28, Y54G2A.26, unc-76, cla-1, C24A3.2, goa-1, tag-68, F57B7.2, unc-18

Genes expressed here: enriched, WBPaper00061340; WBPaper00061651; WBPaper00065841 (38):
- twk-46 (Two pore potassium channel protein sup-9)
- Y53F4B.51 (uncharacterized protein)
- acc-4 (Acetylcholine-gated ion channel acc-4;Ligand-Gated ion Channel)
- gopc-1 (Golgi-associated PDZ and coiled-coil motif-containing protein)
- twk-17 (Potassium channel domain-containing protein)
- twk-43 (Potassium channel domain-containing protein)
- K09E4.4 (Alpha-N-acetylglucosaminidase)
- rhgf-1 (Guanine nucleotide exchange factor)
- twk-13 (Potassium channel domain-containing protein)
- hot-2 (Homolog of Odr-2 (Two))
- K09F6.10 (DNA-directed DNA polymerase)
- twk-49 (Potassium channel domain-containing protein)
- nlp-21 (Neuropeptide-Like Protein)
- mig-1 (Frizzled-4)
- tag-180 (VWFA domain-containing protein)
- F08F3.1 (uncharacterized protein)
- unc-77 (Sodium leak channel NALCN)
- ttr-52 (Transthyretin-like protein 52)
- twk-48 (Potassium channel domain-containing protein)
- ZK1067.4 (Transmembrane protein 151 homolog)
- twk-30 (Fibronectin type-III domain-containing protein)
- nssp-20 (Activin_recp domain-containing protein)
- nlp-9 (Neuropeptide-Like Protein)
- Y47A7.2 (Venom polypeptide)
- K09F6.9 (Major sperm protein)
- ZC155.2 (Histone H2A/H2B/H3 domain-containing protein)
- nssp-78 (Accessory protein 7b;Zf-C5HC2 domain-containing protein)
- cle-1 (Collagen alpha-1(XVIII) chain;Endostatin domain-containing protein;Fibronectin type-III domain-containing protein)
- F47D12.3 (BTB/POZ domain-containing protein)
- nanp-1 (Phosphoglycolate phosphatase)
- lgc-31 (Neur_chan_memb domain-containing protein;Neurotransmitter-gated ion-channel transmembrane domain-containing protein)
- sto-6 (Band 7 domain-containing protein)
- H14E04.2 (Winged helix-turn-helix domain-containing protein)
- C06E7.2 (uncharacterized protein)
- Y119C1B.3 (Transmembrane protein 26)
- lron-14 (eLRR (extracellular Leucine-Rich Repeat) ONly)
- twk-7 (TWiK family of potassium channels protein 7)
- F54E4.4 (ShKT domain-containing protein)

Genes expressed here: enriched, WBPaper00061340; WBPaper00066550 (17):
- C50E3.6 (Ig-like domain-containing protein)
- cwn-2 (Protein Wnt-2)
- F26F12.3 (IBR domain-containing protein)
- F36H9.7 (UPAR/Ly6 domain-containing protein)
- F46H5.3 (putative arginine kinase F46H5.3)
- far-1 (Fatty-acid and retinol-binding protein 1)
- lgc-30 (Neurotransmitter-gated ion-channel ligand-binding domain-containing protein)
- lgc-33 (Neurotransmitter-gated ion-channel ligand-binding domain-containing protein)
- lron-10 (eLRR (extracellular Leucine-Rich Repeat) ONly)
- mcu-1 (Calcium uniporter protein, mitochondrial)
- mig-13 (Abnormal cell migration protein 13)
- nssp-57 (TransThyretin-Related family domain)
- pde-4 (Phosphodiesterase;putative 3',5'-cyclic-AMP phosphodiesterase pde-4)
- sphr-1 (G-protein coupled receptors family 1 profile domain-containing protein)
- T19C4.5 (GLOBIN domain-containing protein)
- T27E4.1 (C2 domain-containing protein)
- tig-2 (TGF-beta family profile domain-containing protein)

Genes expressed here: enriched, WBPaper00061340; WBPaper00061651; WBPaper00066550 (12):
C08G9.1, cpx-1, F43C9.2, frm-1, gpr-158, lfi-1, mfsd-6, mpz-1, nrx-1, snt-1, W05H12.1, Y72A10A.1

Genes expressed here: enriched, WBPaper00061340; WBPaper00065841; WBPaper00066550 (7):
dmsr-5 ZC581.3 vab-23 B0563.18 M03E7.1 lurp-1 F22F1.2

Genes expressed here: enriched, WBPaper00061651 (55):
- aldo-1 (Fructose-bisphosphate aldolase 1)
- anc-1 (Calponin-homology (CH) domain-containing protein;KASH domain-containing protein;Nuclear anchorage protein 1)
- C30E1.9 (ncRNA)
- chdp-1 (Calponin homology domain-containing protein)
- cka-2 (Choline kinase A2)
- clp-1 (Calpain clp-1)
- cnb-1 (EF-hand domain-containing protein;Protein phosphatase 2B regulatory subunit cnb-1)
- dhs-17 (Retinol dehydrogenase 14)
- drap-1 (Transcription factor CBF/NF-Y/archaeal histone domain-containing protein)
- eat-6 (Sodium/potassium-transporting ATPase subunit alpha)
- F07H5.5 (pseudo)
- F13E9.11 (uncharacterized protein)
- F19C6.2 (uncharacterized protein)
- F38B6.17 (ncRNA)
- F38B6.2 (uncharacterized protein)
- F47F2.1 (cAMP-dependent protein kinase, catalytic subunit-like)
- F55C12.4 (uncharacterized protein)
- ftt-2 (14-3-3 domain-containing protein;14-3-3-like protein 2)
- gpb-1 (Guanine nucleotide-binding protein subunit beta-1;WD_REPEATS_REGION domain-containing protein)
- gpd-2 (Glyceraldehyde-3-phosphate dehydrogenase 2)
- gsa-1 (Guanine nucleotide-binding protein G(s) subunit alpha)
- his-24 (Histone 24)
- his-72 (Histone H3.3 type 2)
- hmg-1.1 (HMG box domain-containing protein)
- ilcr-1 (Interleukin cytokine receptor-related protein 1)
- kin-2 (cAMP-dependent protein kinase regulatory subunit)
- lep-5 (ncRNA)
- lin-15A (Protein lin-15A)
- lin-15B (Protein lin-15B)
- mbk-2 (Dual specificity tyrosine-phosphorylation-regulated kinase mbk-2)
- mec-12 (Detyrosinated tubulin alpha-3 chain)
- MTCE.7
- mvk-1 (GHMP kinase C-terminal domain-containing protein)
- ND4 (NADH dehydrogenase subunit 4)
- ND6 (NADH dehydrogenase subunit 6)
- oaz-1 (Ornithine decarboxylase antizyme)
- R107.5 (uncharacterized protein)
- ret-1 (Reticulon-like protein)
- rho-1 (Ras-like GTP-binding protein rhoA)
- rig-3 (Neuronal immunoglobulin domain-containing protein rig-3)
- saeg-1 (Suppressor of activated egl-4 protein 1)
- snb-1 (Synaptobrevin-1)
- spc-1 (Spectrin alpha chain)
- sup-1 (Protein SUP-1)
- T01G1.2 (uncharacterized protein)
- T04C9.1 (Rho GTPase-activating protein 26;SH3 domain-containing protein)
- tax-6 (Serine/threonine-protein phosphatase 2B catalytic subunit)
- tbb-2 (Tubulin beta-2 chain)
- twf-2 (Twinfilin)
- txt-13 (transcellular chaperone signaling (x)cross tissue)
- unc-54 (Myosin-4)
- unc-64 (Syntaxin-1A homolog)
- unc-68 (Ryanodine receptor)
- vdac-1 (putative voltage-dependent anion-selective channel)
- Y43F8B.2 (GSKIP domain-containing protein)

Genes expressed here: enriched, WBPaper00061651; WBPaper00066550 (23):
- tba-2 (Tubulin alpha-2 chain)
- blos-2 (Biogenesis of lysosome-related organelles complex 1 subunit 2)
- F35A5.8 (BAR domain-containing protein;SH3 domain-containing GRB2-like protein B1)
- nlp-53 (Neuropeptide-Like Protein)
- rrn-3.1 (26S ribosomal RNA)
- unc-44 (AO66 ankyrin;Ankyrin-2;Trans-sialidase;UNC-44;ZU5 domain-containing protein)
- hsp-70 (Heat shock protein 70)
- H06I04.6 (CX domain-containing protein)
- rplp-0 (Large ribosomal subunit protein uL10)
- rrn-3.56 (rRNA)
- enol-1 (Enolase)
- casy-1 (Calsyntenin C-terminal domain-containing protein;Secreted calsyntenin-1)
- soem-1 (Protein soem-1)
- fat-1 (Omega-3 fatty acid desaturase fat-1)
- mca-3 (Calcium-transporting ATPase)
- cmd-1 (Calmodulin;EF-hand domain-containing protein)
- aqp-2 (Aquaporin-9)
- unc-70 (Spectrin beta chain)
- pqn-52 (DUF1080 domain-containing protein)
- ZK1320.13 (Purkinje cell protein 4-like protein 1)
- pck-1 (Phosphoenolpyruvate carboxykinase)
- C53C7.5 (pseudo)
- lron-3 (LRRCT domain-containing protein)

Genes expressed here: enriched, WBPaper00061651; WBPaper00065841 (7):
gar-2, nlr-1, smp-1, syg-2, T13H5.1, twk-35, VM106R.1

Genes expressed here: enriched, WBPaper00061651; WBPaper00065841; WBPaper00066550 (11):
- T28D6.5 (CUB domain-containing protein)
- R10E11.5 (Apolipoprotein A1/A4/E domain protein)
- hex-1 (Beta-hexosaminidase A)
- twk-40 (Potassium channel domain-containing protein)
- ZK622.5 (Cadherin domain-containing protein)
- T19C3.3 (uncharacterized protein)
- C02B10.3 (EGF-like domain-containing protein C02B10.3)
- nlp-13 (Neuropeptide-Like Protein)
- zig-8 (Zwei Ig domain protein zig-8)
- kvs-1 (BTB domain-containing protein)
- F52A8.3 (uncharacterized protein)

Genes expressed here: enriched, WBPaper00065841 (68):
let-756, acr-24, poml-2, mec-1, nlp-58, cal-8, clec-250, K01A11.8, lgc-57, del-9, dop-3, C18B2.2, frpr-5, T23G4.2, fbxb-67, nep-26, talp-3, K09F6.15, cyts-1, C24H12.2, mctp-1, ugt-65, C54G7.1, Y73E7A.3, lgc-35,
npr-37, Y37F4.1, K10H10.6, trp-1, zig-10, F08G5.19, R07D5.2, fbxb-69, Y57G11C.20, K09F6.6, srb-17, tlp-1, acr-17, eff-1, lgc-4, smd-1, syg-1, lgc-38, ZK849.1, cpd-2, col-130, unc-82, F14B4.1, C26G2.2, unc-49,
C45G9.8, K09F6.14, H08M01.1, bnc-1, marc-5, frpr-19, acr-19, C15F1.2, C47E12.12, acr-20, tmc-1, ndnf-1, gnrr-1, T25B9.3, pry-1, gem-4, Y92H12BL.4, Y46D2A.1

Genes expressed here: enriched, WBPaper00065841; WBPaper00066550 (9):
- acs-2 (Medium-chain acyl-CoA ligase ACSF2, mitochondrial)
- C47E8.3 (G-protein coupled receptors family 1 profile domain-containing protein)
- gnrr-4 (G-protein coupled receptors family 1 profile domain-containing protein)
- hot-6 (Protein quiver)
- K03H6.5 (G-protein coupled receptors family 1 profile domain-containing protein)
- mom-5 (Protein mom-5)
- ncam-1 (NCAM (neural cell adhesion molecule) homolog)
- pugs-6 (BPTI/Kunitz inhibitor domain-containing protein)
- T05E11.7 (pseudo)

Genes expressed here: enriched, WBPaper00066550 (51):
- ZC443.4 (DUF659 domain-containing protein)
- K03A11.5 (uncharacterized protein)
- F52E1.5 (Chondroitin proteoglycan 3)
- cls-3 (Protein CLASP-3)
- mig-39 (HAT C-terminal dimerization domain-containing protein;Zinc finger BED domain-containing protein 39)
- vab-9 (Transmembrane protein 47)
- pcca-1 (Propionyl-CoA carboxylase alpha chain, mitochondrial)
- gpd-3 (Glyceraldehyde-3-phosphate dehydrogenase 3)
- daf-5 (Ski protein homolog)
- Y54G2A.11 (TPR_REGION domain-containing protein)
- rfc-1 (Replication factor C subunit 1)
- pzls-1 (PEHE domain-containing protein;TPX2 domain-containing protein)
- mstr-1 (AN1-type domain-containing protein)
- acy-2 (adenylate cyclase)
- tes-1 (uncharacterized protein)
- nte-1 (Patatin-like phospholipase domain-containing protein ZK370.4)
- mdh-1 (Malate dehydrogenase, cytoplasmic)
- nssp-19 (Neuropeptide-Like Protein)
- atic-1 (Bifunctional purine biosynthesis protein ATIC;Phosphoribosylaminoimidazolecarboxamide formyltransferase)
- E01G6.2 (uncharacterized protein)
- npr-3 (Neuropeptide receptor 3)
- acly-1 (putative ATP-citrate synthase)
- bus-6 (Phosphatidylinositol-4,5-bisphosphate 4-phosphatase)
- C01C4.3 (Protein kinase domain-containing protein;Putative serine/threonine-protein kinase C01C4.3)
- pat-9 (C2H2-type domain-containing protein;Zinc finger protein pat-9)
- hrg-13 (Heme Responsive Gene)
- rrn-2.1 (5.8S ribosomal RNA)
- istr-1 (IST1 homolog)
- F11D5.1 (PH domain-containing protein;uncharacterized protein)
- rmh-1 (RecQ-mediated genome instability protein 1 homolog)
- octr-1 (G-protein coupled receptors family 1 profile domain-containing protein)
- apl-1 (Amyloid-beta-like protein)
- F54E4.3 (DUF19 domain-containing protein)
- M03F8.6 (Neur_chan_LBD domain-containing protein)
- odr-2 (Homolog of Odr-2 (Two);Protein quiver;Protein sleepless)
- nep-2 (Neprilysin-2)
- C09G1.4 (uncharacterized protein)
- F37A8.5 (Protein yippee-like F37A8.5)
- pha-1 (F-box domain-containing protein;FTH domain-containing protein)
- lagr-1 (putative ceramide synthase lagr-1)
- vnut-1 (Major facilitator superfamily (MFS) profile domain-containing protein)
- W06F12.2 (Zinc finger protein)
- rrc-1 (GTPase-activating protein rrc-1)
- R12C12.10 (uncharacterized protein)
- C15H9.9 (Protein sleepless)
- par-1 (Serine/threonine-protein kinase par-1)
- crt-1 (Calreticulin)
- C04E6.7 (HAD family phosphatase)
- tsp-9 (Tetraspanin)
- abts-1 (Anion exchange protein)
- M02B1.3 (TLC domain-containing protein)

Structure: DA3
Ventral cord motor neurons, innervate dorsal muscles
Identifier: WBbt:0004867
Parent terms: is a DA neuron; is a ventral cord neuron
